# mitotic nuclear division

Organism: Rattus norvegicus
Source: Gene Ontology annotations
Aspect: biological process
Evidence codes: IBA biological aspect of ancestor; IEA electronic annotation; ISO sequence orthology; ISS sequence or structural similarity

A mitotic cell cycle process comprising the steps by which the nucleus of a eukaryotic cell divides; the process involves condensation of chromosomal DNA into a highly compacted form. Canonically, mitosis produces two daughter nuclei whose chromosome complement is identical to that of the mother cell.

Genes annotated directly (4):
- Smpd3 (sphingomyelin phosphodiesterase 3): acts upstream of or within, ISO
- Usp16 (ubiquitin specific peptidase 16): involved in, IEA
- Ccdc86 (coiled-coil domain containing 86): involved in, ISS; ISO
- Klhdc8b (kelch domain containing 8B): involved in, ISS; IBA; IEA; ISO

Further genes annotated to more specific terms (158):
Aaas, Abraxas1, Abraxas2, Akap8, Akap8l, Ankle2, Ankrd53, Arhgef10, Aurka, Aurkb, Banf1, Bccip, Becn1, Bod1, Brox, Ccdc61, Ccdc66, Ccnb1, Cdc20, Cdc23, Cdca8, Cdt1, Cenpc, Cenpe, Cenpi,
Cep192, Champ1, Chek2, Chmp1a, Chmp1b, Chmp2a, Chmp2b, Chmp3, Chmp4b, Chmp4c, Chmp5, Chmp6, Chmp7, Cit, Ckap2l, Clasp1, Clasp2, Cltc, Ctdp1, Cul3, Dctn2, Dis3l2, Eml3, Eml4, Eps8,
Espl1, Flna, Golga2, H3f3a, H3f3al3, H3f3b, H3f3bl2, Ino80, Kansl1, Kansl3, Katnb1, Khdc3, Kif11, Kif14, Kif15, Kif18a, Kif18b, Kif22, Kif23, Kif2a, Kif2c, Kif3b, Kif4a, Kifc1, Klhl22,
Knl1, Knstrn, Kntc1, Kpnb1, Lsm14a, Mad2l1, Map10, Map9, Mapre1, Mis12, Misp, Mybl2, Mzt1, Ncapd2, Ncapd3, Ncapg, Ncapg2, Ncaph, Ncaph2, Ndc80, Nde1, Ndel1, Nek2, Nfia, Nfib,
Nfix, Nipbl, Nsl1, Nudc, Nuf2, Nup62, Nusap1, Pam, Phf13, Pibf1, Pinx1, Plk1, Poldip2, Ppp2r1a, Ppp2r2d, Prc1, Prickle1, Psrc1, Rab11a, Racgap1, Ran, Rangrf, Reep3, Reep4, Rhoa,
Rpl24, Rrs1, Seh1l, Ska1, Ska2, Ska3, Smc1a, Smc2, Smc3, Smc4, Spag5, Spast, Spdl1, Spice1, Stag1, Stag2, Tex14, Tpx2, Ttk, Ttn, Tubg1, Tubg2, Ube2c, Ube2m, Ube2s,
Uhrf1, Vps4a, Vps4b, Wapl, Wrap73, Zfp207, Zw10, Zwint

Identifier: GO:0140014
Synonyms: mitosis
Parent terms: is a nuclear division; is a mitotic cell cycle process
Child terms with annotated genes: mitotic sister chromatid segregation (139); mitotic centrosome separation (5); exit from mitosis (16); mitotic nuclear membrane organization (5)
